Curated Gene Ontology annotations of one organism
Evidence codes: IPI physical interaction

identical protein binding (molecular function, GO:0042802)
- F8W672 (PDZ domain-containing protein): enables, IPI with UniProtKB:F8W672 PMID:21670246

Organism: Legionella fallonii
